Curated Gene Ontology annotations of one organism
Evidence codes: ISS sequence or structural similarity

FAD binding (molecular function, GO:0071949)
- NIA (Nitrate reductase [NADH]): enables, ISS

Organism: Lotus tetragonolobus
